GO term: L-serine biosynthetic process
Species: Macaca mulatta
Database: Gene Ontology annotations
Description: The chemical reactions and pathways resulting in the formation of L-serine.
Identifier: GO:0006564
Synonyms: L-serine anabolism; L-serine biosynthesis; L-serine formation; L-serine synthesis
Parent terms: is a L-serine metabolic process; is a serine family amino acid biosynthetic process; is a proteinogenic amino acid biosynthetic process
Aspect: biological process
Evidence codes: IBA biological aspect of ancestor; IEA electronic annotation

Genes annotated directly (4):
- LOC715687 (phosphoserine phosphatase): involved in, IBA; IEA
- PHGDH (phosphoglycerate dehydrogenase): involved in, IEA
- PSAT1 (phosphoserine aminotransferase 1): involved in, IEA; IBA
- PSPH (phosphoserine phosphatase): involved in, IEA; IBA
